dorsal aorta development
Danio rerio, Gene Ontology annotations

The progression of the dorsal aorta over time, from its initial formation to the mature structure. The dorsal aorta is a blood vessel in a single-pass circulatory system that carries oxygenated blood from the gills to the rest of the body. In a single-pass circulatory system blood passes once through the heart to supply the body once.

Identifier: GO:0035907
Parent terms: is a aorta development
Child terms with annotated genes: dorsal aorta morphogenesis (5)
Aspect: biological process
Evidence codes: IGI genetic interaction; IMP mutant phenotype

Genes annotated directly (7):
- amotl2a (angiomotin like 2a): acts upstream of or within, IGI with ZFIN:ZDB-MRPHLNO-070530-2, ZFIN:ZDB-MRPHLNO-151216-3 PMID:28790366
- amotl2b (angiomotin like 2b): acts upstream of or within, IGI with ZFIN:ZDB-MRPHLNO-070530-2, ZFIN:ZDB-MRPHLNO-151216-3 PMID:28790366
- dlc (deltaC): acts upstream of or within, IGI with ZFIN:ZDB-GENO-101105-1, ZFIN:ZDB-MRPHLNO-070509-2 PMID:24598161
- notch1a (notch receptor 1a): acts upstream of or within, IGI with ZFIN:ZDB-GENO-131003-1, ZFIN:ZDB-MRPHLNO-070328-2 PMID:24598161; IGI with ZFIN:ZDB-MRPHLNO-070328-2, ZFIN:ZDB-MRPHLNO-140808-3 PMID:24598161; IMP PMID:25230933
- notch1b (notch receptor 1b): acts upstream of or within, IGI with ZFIN:ZDB-GENO-131003-1, ZFIN:ZDB-MRPHLNO-140808-3 PMID:24598161; IGI with ZFIN:ZDB-MRPHLNO-070328-2, ZFIN:ZDB-MRPHLNO-140808-3 PMID:24598161; IGI with ZFIN:ZDB-MRPHLNO-070614-5, ZFIN:ZDB-MRPHLNO-140808-3 PMID:25230933
- pard3ab (par-3 family cell polarity regulator alpha, b): acts upstream of or within, IMP PMID:28790366
- vegfaa (vascular endothelial growth factor Aa): acts upstream of or within, IMP PMID:29037991

Further genes annotated to more specific terms (3):
- gata2a (GATA binding protein 2a)
- hey2 (hes related family bHLH transcription factor with YRPW motif 2)
- smo (smoothened, frizzled class receptor)
